lung carcinoma
Saccharomyces cerevisiae S288C, Alliance of Genome Resources disease annotations

A lung cancer that has material basis in abnormally proliferating cells derives from epithelial cells and is located in the lungs and has symptom cough and has symptom chest discomfort or pain and has symptom weight loss and has symptom hemoptysis.

Identifier: DOID:3905
Synonyms: carcinoma of lung
Parent terms: is a lung cancer; is a carcinoma
Child terms with annotated genes: lung pleomorphic carcinoma (1); lung non-small cell carcinoma (107); lung small cell carcinoma (18)
Evidence codes: IEA electronic annotation; ISS sequence or structural similarity

Associated genes (5):
- TUB3 (alpha-tubulin TUB3): implicated, ISS based on TUBA1B (Hsa) PMID:25860149
- PBS2 (mitogen-activated protein kinase kinase PBS2): implicated via orthology, IEA based on MAP2K7 (Hsa)
- RAD10 (DNA repair protein RAD10): implicated via orthology, IEA based on Ercc1 (Rno)
- FKH1 (forkhead family transcription factor FKH1): implicated via orthology, IEA based on FOXA1 (Hsa)
- MLH1 (mismatch repair ATPase MLH1): implicated via orthology, IEA based on Mlh1 (Rno)

Further genes annotated to more specific terms (108):
AAH1, AMD1, APC2, ARC15, BCK1, BRN1, BUD2, CAK1, CDC15, CDC73, CDD1, COY1, CRM1, CTS2, CYC1, CYC7, CYC8, ECM5, ECO1, EFT1, EFT2, ERV46, EST2, FMS1, FUM1,
GCN5, GCY1, GPA1, GPA2, HCM1, HNT2, HOS2, HST1, IDP1, IDP2, IDP3, IRA1, IRA2, JHD1, JHD2, MCD1, MET12, MET13, MSH2, MSH3, MSH5, MSN5, MUP1, NDC80, NMA111,
NOP13, NPL3, NUF2, PKC1, PKH1, PKH2, PLC1, POL2, PSR1, PSR2, PTP1, PTP3, RAD2, RAD26, RAD3, RAD4, RAD52, RLI1, RNR1, RNR2, RNR3, RNR4, RSC1, RSC2, SCH9,
SDH1, SDH3, SDH9, SDP1, SET2, SHH3, SIR2, SMB1, SME1, SNF1, SNF2, SPE2, SSA1, SSA2, SSA3, SSA4, SSL2, STE13, STE6, STE7, STH1, SWT21, TEL1, TEP1, TOP2,
TOR1, TOR2, TSC11, TUB2, URA6, YCF1, YJL070C, YPR1
